RXRB (retinoid X receptor beta)
Homo sapiens, ChEA3 tissue library, other lower GI

Content: genes co-expressed with the factor in samples of this tissue

Co-expressed genes (300):
NISCH, AP2M1, TMEM94, SMPD4, ABCA2, WDR6, LAMB2, EIF4H, ACAP3, SF1, TBC1D9B, CTDSP1, SNRNP70, U2AF2, CIZ1, TNPO2, ANAPC2, PPP1R12C, MAEA, USP19, RUSF1, ACTR1B, INPPL1, TYK2, PHF1,
MXD4, TSPAN17, TAOK2, UBA1, MAST2, ULK1, QARS, SDF4, ZNF512B, DCTN1, LGALS3BP, SLC39A7, SCAP, CUL7, KAT2A, POLDIP3, CNOT12, PKD1, RHBDF1, ORMDL3, ZDHHC8, PRRC2A, CCAR2, CD81, MTCH1,
PLXNB2, DGCR2, CDK9, STRN4, DDX39B, NXF1, NFE2L1, CENPT, SIN3B, LTBP4, PBXIP1, EIF3B, SYNGAP1, PCED1A, FHIP2B, STK25, SBF1, BAG6, NRBP1, ARHGEF17, NFATC4, EXOC7, AKT1, NUCB1, TRIM28,
RNF44, AAMP, TRAF7, ATN1, LRRC14, CTBP1, INPP5E, UBTF, PFKL, BRAT1, VPS39, OBSL1, LSS, CIC, APH1A, ADAM33, TCF3, PCNX3, IDUA, PSKH1, LENG8, ARHGEF1, COL6A1, COL6A2, DTX3,
FLII, CSNK1G2, ATXN2L, CANT1, DHX38, ADAMTS10, PARP10, MLLT6, POFUT2, MED24, CTB-50L17.10, CLPTM1, MUS81, TPCN1, BAP1, RHOT2, EPHB4, GIT1, SMARCD2, PLD2, NLGN2, USP5, DDX23, PFN1, COL18A1,
MLXIP, SRRT, INTS1, SLC12A4, CAMKK2, RIC8A, ATF4, ARAP1, ARF1, PLCG1, MINK1, DBN1, MLLT1, OAF, KLHDC3, MIB2, SREBF1, DOCK6, ERF, BIN1, TSPOAP1, LTBP3, PSMD3, STIM1, CDC42EP4,
DENND4B, ABHD17A, BTBD2, TSC22D4, CPSF1, B4GALNT4, MAN2C1, SEMA4C, OTUD5, GGT7, RPL3, PLOD1, RGL2, MAP7D1, AKAP17A, MAPK8IP3, FBRS, DMPK, LMF2, PYGO2, CHTF8, MYO9B, GGA3, MBD6, CDC25B,
SGSM2, BMP1, GPSM1, MAN2B1, LZTR1, LZTS2, TMEM259, PRPF19, EIF4G1, EGLN2, TAF1C, SMG5, KDM5C, MAU2, RPS6KA4, RP11-274B21.4, PTMS, RNF40, IP6K1, KHSRP, EEF2, ADGRA2, GAA, PPIL2, NCOR2,
PLXND1, FAM53B, LMNB2, CLCN7, ENGASE, TMEM214, USF2, TOM1L2, NCOA5, ARFGAP1, CSNK1E, MLF2, CALCOCO1, SETD1A, CDK5RAP3, CCDC9, MOGS, MTA1, NDOR1, PLEKHG5, RTEL1, STARD3, STAT6, NECTIN2, AKAP8L,
NAGA, TRIP10, DVL2, GTPBP6, COPG1, RNF31, SGSH, SETD1B, GANAB, TPD52L2, TUBGCP6, ARHGAP33, RP11-958N24.1, BSDC1, CTTN, SUPT5H, PTBP1, DAB2IP, TMEM250, PSAP, ADAMTS7, POLR2A, GAK, CALM3, MYO1C,
OLFML2B, BCAR1, ZBTB22, SRPRA, TRAPPC14, FKBP8, TFE3, CEP170B, UPF1, RPA1, PGAM1, TRIM26, NDUFV1, SZRD1, PPP2R5D, HNRNPL, THRA, PTPRA, HDAC10, RANBP10, FZR1, SLC25A28, SMO, DVL1, ZNF862,
ABTB1, CRTC2, TOP3B, SEPTIN9, NCLN, SLC39A13, CHMP1A, PTOV1, KANK2, POLG, MGRN1, MEF2D, DAZAP1, ARAF, SMTN, DHX16, RER1, INO80E, AGRN, NOP53, FAAP100, OGFR, MAGED2, TLE5, PHLDB1
